Organism: Homo sapiens
Source: Harmonizome dataset Pathway Commons Protein-Protein Interactions
Set type: interacting protein
Association: protein-protein associations from low-throughput or high-throughput protein-protein interaction data
Measurement: association by data aggregation

Genes (5):
- ELAVL1 (ELAV like RNA binding protein 1)
- EP300 (EP300 lysine acetyltransferase)
- KEAP1 (kelch like ECH associated protein 1)
- NRF1 (nuclear respiratory factor 1)
- UBC (ubiquitin C)

Set: NEIL2
nei endonuclease VIII-like 2 (E. coli). NEIL2 belongs to a class of DNA glycosylases homologous to the bacterial Fpg/Nei family. These glycosylases initiate the first step in base excision repair by cleaving bases damaged by reactive oxygen species and introducing a DNA strand break via the associated lyase reaction (Bandaru et al., 2002 [PubMed 12509226])[supplied by OMIM, Mar 2008] (NCBI Entrez Gene Database, 252969)
Link: http://www.ncbi.nlm.nih.gov/gene/252969
